# Propranolol

Organism: Homo sapiens
Source: Harmonizome dataset CTD Gene-Chemical Interactions
Set type: chemical
Association: gene-chemical associations by manual literature curation
Measurement: association by literature curation

A propanolamine that is propan-2-ol substituted by a propan-2-ylamino group at position 1 and a naphthalen-1-yloxy group at position 3. (Chemical Entities of Biological Interest Ontology, CHEBI_8499)

Genes (68):
- ABCB1 (ATP binding cassette subfamily B member 1)
- ADA (adenosine deaminase)
- ADM (adrenomedullin)
- ADRB1 (adrenoceptor beta 1)
- ADRB2 (adrenoceptor beta 2)
- ADRB3 (adrenoceptor beta 3)
- AGT (angiotensinogen)
- ALOX5 (arachidonate 5-lipoxygenase)
- AMY1A (amylase alpha 1A)
- ARF6 (ARF GTPase 6)
- ARRB2 (arrestin beta 2)
- CALCA (calcitonin related polypeptide alpha)
- CASP3 (caspase 3)
- CASP7 (caspase 7)
- CASP9 (caspase 9)
- CCL3 (C-C motif chemokine ligand 3)
- COL2A1 (collagen type II alpha 1 chain)
- CREB1 (cAMP responsive element binding protein 1)
- CRH (corticotropin releasing hormone)
- CYP1A1 (cytochrome P450 family 1 subfamily A member 1)
- CYP1A2 (cytochrome P450 family 1 subfamily A member 2)
- CYP2C19 (cytochrome P450 family 2 subfamily C member 19)
- CYP2C9 (cytochrome P450 family 2 subfamily C member 9)
- CYP2D6 (cytochrome P450 family 2 subfamily D member 6 (gene/pseudogene))
- CYP3A4 (cytochrome P450 family 3 subfamily A member 4)
- EGFR (epidermal growth factor receptor)
- EGR1 (early growth response 1)
- ELK1 (ETS transcription factor ELK1)
- FN1 (fibronectin 1)
- FOS (Fos proto-oncogene, AP-1 transcription factor subunit)
- GJA1 (gap junction protein alpha 1)
- GK (glycerol kinase)
- GNAS (GNAS complex locus)
- GRK2 (G protein-coupled receptor kinase 2)
- HMOX1 (heme oxygenase 1)
- HPCA (hippocalcin)
- HTR1B (5-hydroxytryptamine receptor 1B)
- IL1B (interleukin 1 beta)
- INS (insulin)
- KCNE2 (potassium voltage-gated channel subfamily E regulatory subunit 2)
- KCNH2 (potassium voltage-gated channel subfamily H member 2)
- KCNJ2 (potassium inwardly rectifying channel subfamily J member 2)
- KCNQ1 (potassium voltage-gated channel subfamily Q member 1)
- LEP (leptin)
- MAPK1 (mitogen-activated protein kinase 1)
- MAPK3 (mitogen-activated protein kinase 3)
- MCL1 (MCL1 apoptosis regulator, BCL2 family member)
- MMP2 (matrix metallopeptidase 2)
- MMP9 (matrix metallopeptidase 9)
- NPPA (natriuretic peptide A)
- ODC1 (ornithine decarboxylase 1)
- PLN (phospholamban)
- PRKCA (protein kinase C alpha)
- PRKCD (protein kinase C delta)
- PTGS2 (prostaglandin-endoperoxide synthase 2)
- REN (renin)
- RPS6KB1 (ribosomal protein S6 kinase B1)
- SLC22A1 (solute carrier family 22 member 1)
- SLC22A2 (solute carrier family 22 member 2)
- SLC22A3 (solute carrier family 22 member 3)
- SLC22A4 (solute carrier family 22 member 4)
- SLC22A5 (solute carrier family 22 member 5)
- SLC8A1 (solute carrier family 8 member A1)
- STAT3 (signal transducer and activator of transcription 3)
- STS (steroid sulfatase)
- TNF (tumor necrosis factor)
- UGT1A (UDP glucuronosyltransferase family 1 member A complex locus)
- VEGFA (vascular endothelial growth factor A)

Link: http://ctdbase.org/detail.go?type=chem&acc=D011433
